Relations of Homo sapiens TACC2 in MSigDB transcription factor motif sets, through Pathway Commons

TACC2 has its expression controlled by ATF3; GTF3A; HMGA1; LEF1; MAZ; POU3F2; RUNX1; STAT6; TCF3; ZEB1.